Gene list: Leukemia, Myelocytic, Acute
Species: Homo sapiens
Database: Harmonizome dataset HuGE Navigator Gene-Phenotype Associations
Description: A myeloid leukemia that is characterized by the rapid growth of abnormal white blood cells that accumulate in the bone marrow and interfere with the production of normal blood cells. (Human Disease Ontology, DOID_9119)
Set type: phenotype
Association: gene-phenotype associations by automated GWAS curation
Measurement: genetic association by text-mining

Genes (48):
- ABCB1 (ATP binding cassette subfamily B member 1)
- APEX1 (apurinic/apyrimidinic endodeoxyribonuclease 1)
- BCR (BCR activator of RhoGEF and GTPase)
- BRCA1 (BRCA1 DNA repair associated)
- CDA (cytidine deaminase)
- CEBPA (CCAAT enhancer binding protein alpha)
- CYP1A1 (cytochrome P450 family 1 subfamily A member 1)
- CYP2D6 (cytochrome P450 family 2 subfamily D member 6 (gene/pseudogene))
- CYP3A4 (cytochrome P450 family 3 subfamily A member 4)
- DHFR (dihydrofolate reductase)
- ERCC1 (ERCC excision repair 1, endonuclease non-catalytic subunit)
- ERCC2 (ERCC excision repair 2, TFIIH core complex helicase subunit)
- ERCC5 (ERCC excision repair 5, endonuclease)
- FAS (Fas cell surface death receptor)
- FLT3 (fms related receptor tyrosine kinase 3)
- GSTM1 (glutathione S-transferase mu 1)
- GSTP1 (glutathione S-transferase pi 1)
- GSTT1 (glutathione S-transferase theta 1)
- HLA-DQB1 (major histocompatibility complex, class II, DQ beta 1)
- HLA-DRB1 (major histocompatibility complex, class II, DR beta 1)
- HLA-DRB4 (major histocompatibility complex, class II, DR beta 4)
- HLX (H2.0 like homeobox)
- JAK2 (Janus kinase 2)
- KIT (KIT proto-oncogene, receptor tyrosine kinase)
- KMT2A (lysine methyltransferase 2A)
- KRAS (KRas proto-oncogene, GTPase)
- LTA (lymphotoxin alpha)
- MLH1 (mutL homolog 1)
- MTHFR (methylenetetrahydrofolate reductase)
- MYH11 (myosin heavy chain 11)
- NOD2 (nucleotide binding oligomerization domain containing 2)
- NPM1 (nucleophosmin 1)
- NQO1 (NAD(P)H quinone dehydrogenase 1)
- NQO2 (N-ribosyldihydronicotinamide:quinone dehydrogenase 2)
- NR1I2 (nuclear receptor subfamily 1 group I member 2)
- NRAS (NRAS proto-oncogene, GTPase)
- PML (PML nuclear body scaffold)
- RAD51 (RAD51 recombinase)
- RUNX1 (RUNX family transcription factor 1)
- SULT1C2 (sulfotransferase family 1C member 2)
- TOP2A (DNA topoisomerase II alpha)
- TPMT (thiopurine S-methyltransferase)
- VEGFA (vascular endothelial growth factor A)
- XPA (XPA, DNA damage recognition and repair factor)
- XRCC1 (X-ray repair cross complementing 1)
- XRCC2 (X-ray repair cross complementing 2)
- XRCC3 (X-ray repair cross complementing 3)
- ZBTB16 (zinc finger and BTB domain containing 16)
